Plasmodium knowlesi strain H: curated Gene Ontology annotations
Source: UniProt-GOA
Evidence codes: EXP inferred from experiment; ISS sequence or structural similarity

cytoplasm (cellular component, GO:0005737)
- CSP (Circumsporozoite protein): located in, ISS
- CRK2 (Cyclin-dependent kinase 2 homolog): located in, ISS

endoplasmic reticulum membrane (cellular component, GO:0005789)
- PKH_072580 (Phosphatidylserine decarboxylase proenzyme): located in, ISS

membrane (cellular component, GO:0016020)
- PKH_072580: located in, EXP PMID:22057268

plasma membrane (cellular component, GO:0005886)
- CSP: located in, ISS

RNA polymerase II CTD heptapeptide repeat kinase activity (molecular function, GO:0008353)
- CRK2: enables, ISS

phosphatidylserine decarboxylase activity (molecular function, GO:0004609)
- PKH_072580: enables, EXP PMID:25724650; enables, EXP PMID:22057268

protein serine kinase activity (molecular function, GO:0106310)
- CRK2: enables, ISS
